competitive fitness: increased (ethanol) (part 1 of 2)
Saccharomyces cerevisiae S288C, Saccharomyces Genome Database phenotype annotations

Parent terms: is a competitive fitness: increased

Genes whose perturbation gives this phenotype (635):
- AAG1: null, homozygous diploid, competitive growth PMID:23103169
- ABP1: null, homozygous diploid, competitive growth PMID:23103169
- ACE2: null, homozygous diploid, competitive growth PMID:23103169
- ACF2: null, homozygous diploid, competitive growth PMID:23103169
- ADE16: null, homozygous diploid, competitive growth PMID:23103169
- ADK2: null, homozygous diploid, competitive growth PMID:23103169
- ADR1: null, homozygous diploid, competitive growth PMID:23103169
- ADY2 (Ady2p): null, homozygous diploid, competitive growth PMID:23103169
- AFI1: null, homozygous diploid, competitive growth PMID:23103169
- AFT2: null, homozygous diploid, competitive growth PMID:23103169
- AGE1 (GTPase-activating protein AGE1): null, homozygous diploid, competitive growth PMID:23103169
- AIM19: null, homozygous diploid, competitive growth PMID:23103169
- AIM20: null, homozygous diploid, competitive growth PMID:23103169
- AIM32 (Aim32p): null, homozygous diploid, competitive growth PMID:23103169
- AKL1: null, homozygous diploid, competitive growth PMID:23103169
- ALG12: null, homozygous diploid, competitive growth PMID:23103169
- ALG5 (dolichyl-phosphate beta-glucosyltransferase): null, homozygous diploid, competitive growth PMID:23103169
- ALG9: null, homozygous diploid, competitive growth PMID:23103169
- ALK1: null, homozygous diploid, competitive growth PMID:23103169
- ALP1: null, homozygous diploid, competitive growth PMID:23103169
- ALR2: null, homozygous diploid, competitive growth PMID:23103169
- ANK1 (ankyrin repeat-containing protein ANK1): null, homozygous diploid, competitive growth PMID:23103169
- APA1: null, homozygous diploid, competitive growth PMID:23103169
- APA2: null, homozygous diploid, competitive growth PMID:23103169
- APC9: null, homozygous diploid, competitive growth PMID:23103169
- APQ12: null, homozygous diploid, competitive growth PMID:23103169
- AQY3: null, homozygous diploid, competitive growth PMID:23103169
- ARC18: null, homozygous diploid, competitive growth PMID:23103169
- ARG2: null, homozygous diploid, competitive growth PMID:23103169
- ART5: null, homozygous diploid, competitive growth PMID:23103169
- ASE1: null, homozygous diploid, competitive growth PMID:23103169
- ASM4: null, homozygous diploid, competitive growth PMID:23103169
- AST1: null, homozygous diploid, competitive growth PMID:23103169
- ATE1: null, homozygous diploid, competitive growth PMID:23103169
- ATF2: null, homozygous diploid, competitive growth PMID:23103169
- ATG18 (phosphoinositide binding protein ATG18): null, homozygous diploid, competitive growth PMID:23103169
- ATG29: null, homozygous diploid, competitive growth PMID:23103169
- ATG32 (mitophagy protein ATG32): null, homozygous diploid, competitive growth PMID:23103169
- ATG36: null, homozygous diploid, competitive growth PMID:23103169
- AYR1: null, homozygous diploid, competitive growth PMID:23103169
- BAR1: null, homozygous diploid, competitive growth PMID:23103169
- BCH1: null, homozygous diploid, competitive growth PMID:23103169
- BDF2: null, homozygous diploid, competitive growth PMID:23103169
- BDH1: null, homozygous diploid, competitive growth PMID:23103169
- BIO3: null, homozygous diploid, competitive growth PMID:23103169
- BMT2: null, homozygous diploid, competitive growth PMID:23103169
- BMT5: null, homozygous diploid, competitive growth PMID:23103169
- BNR1: null, homozygous diploid, competitive growth PMID:23103169
- BRP1: null, homozygous diploid, competitive growth PMID:23103169
- BSC1: null, homozygous diploid, competitive growth PMID:23103169
- BUD3: null, homozygous diploid, competitive growth PMID:23103169
- BUD9: null, homozygous diploid, competitive growth PMID:23103169
- BZZ1: null, homozygous diploid, competitive growth PMID:23103169
- CBR1: null, homozygous diploid, competitive growth PMID:23103169
- CHD1: null, homozygous diploid, competitive growth PMID:23103169
- CIS3: null, homozygous diploid, competitive growth PMID:23103169
- CKA1: null, homozygous diploid, competitive growth PMID:23103169
- CKA2: null, homozygous diploid, competitive growth PMID:23103169
- CKB1: null, homozygous diploid, competitive growth PMID:23103169
- CKB2: null, homozygous diploid, competitive growth PMID:23103169
- CKI1: null, homozygous diploid, competitive growth PMID:23103169
- CLB2: null, homozygous diploid, competitive growth PMID:23103169
- CMR1: null, homozygous diploid, competitive growth PMID:23103169
- COS6: null, homozygous diploid, competitive growth PMID:23103169
- COX5B: null, homozygous diploid, competitive growth PMID:23103169
- CPP1: null, homozygous diploid, competitive growth PMID:23103169
- CPR1: null, homozygous diploid, competitive growth PMID:23103169
- CPR2: null, homozygous diploid, competitive growth PMID:23103169
- CRC1: null, homozygous diploid, competitive growth PMID:23103169
- CSC1: null, homozygous diploid, competitive growth PMID:23103169
- CSR2: null, homozygous diploid, competitive growth PMID:23103169
- CTH1 (putative mRNA-binding protein CTH1): null, homozygous diploid, competitive growth PMID:23103169
- CTO1: null, homozygous diploid, competitive growth PMID:23103169
- CTS2: null, homozygous diploid, competitive growth PMID:23103169
- CTT1: null, homozygous diploid, competitive growth PMID:23103169
- CUE1: null, homozygous diploid, competitive growth PMID:23103169
- CUS2: null, homozygous diploid, competitive growth PMID:23103169
- CUZ1: null, homozygous diploid, competitive growth PMID:23103169
- CVM2: null, homozygous diploid, competitive growth PMID:23103169
- CWH43: null, homozygous diploid, competitive growth PMID:23103169
- DAL81: null, homozygous diploid, competitive growth PMID:23103169
- DAS1: null, homozygous diploid, competitive growth PMID:23103169
- DAT1 (Dat1p): null, homozygous diploid, competitive growth PMID:23103169
- DBF20: null, homozygous diploid, competitive growth PMID:23103169
- DBP1: null, homozygous diploid, competitive growth PMID:23103169
- DCS2 (5'-(N(7)-methyl 5'-triphosphoguanosine)-(mRNA) diphosphatase): null, homozygous diploid, competitive growth PMID:23103169
- DDE1: null, homozygous diploid, competitive growth PMID:23103169
- DFM1: null, homozygous diploid, competitive growth PMID:23103169
- DFP3: null, homozygous diploid, competitive growth PMID:23103169
- DIC1 (Dic1p): null, homozygous diploid, competitive growth PMID:23103169
- DIE2: null, homozygous diploid, competitive growth PMID:23103169
- DIG1: null, homozygous diploid, competitive growth PMID:23103169
- DIG2: null, homozygous diploid, competitive growth PMID:23103169
- DMA1: null, homozygous diploid, competitive growth PMID:23103169
- DMA2: null, homozygous diploid, competitive growth PMID:23103169
- DOT6: null, homozygous diploid, competitive growth PMID:23103169
- DPB3: null, homozygous diploid, competitive growth PMID:23103169
- DSC3: null, homozygous diploid, competitive growth PMID:23103169
- DSE1: null, homozygous diploid, competitive growth PMID:23103169
- DUG2: null, homozygous diploid, competitive growth PMID:23103169
- DUG3: null, homozygous diploid, competitive growth PMID:23103169
- DUR3 (Dur3p): null, homozygous diploid, competitive growth PMID:23103169
- EAR1: null, homozygous diploid, competitive growth PMID:23103169
- ECI1: null, homozygous diploid, competitive growth PMID:23103169
- ECL1: null, homozygous diploid, competitive growth PMID:23103169
- ECM18: null, homozygous diploid, competitive growth PMID:23103169
- ECM29: null, homozygous diploid, competitive growth PMID:23103169
- EDE1: null, homozygous diploid, competitive growth PMID:23103169
- EDS1: null, homozygous diploid, competitive growth PMID:23103169
- EFM4: null, homozygous diploid, competitive growth PMID:23103169
- EGD2: null, homozygous diploid, competitive growth PMID:23103169
- EGT2: null, homozygous diploid, competitive growth PMID:23103169
- ELM1: null, homozygous diploid, competitive growth PMID:23103169
- EMA17: null, homozygous diploid, competitive growth PMID:23103169
- EMP24: null, homozygous diploid, competitive growth PMID:23103169
- END3: null, homozygous diploid, competitive growth PMID:23103169
- ENT2: null, homozygous diploid, competitive growth PMID:23103169
- ENV11: null, homozygous diploid, competitive growth PMID:23103169
- EPS1: null, homozygous diploid, competitive growth PMID:23103169
- ERD1: null, homozygous diploid, competitive growth PMID:23103169
- ERP1: null, homozygous diploid, competitive growth PMID:23103169
- ERP3: null, homozygous diploid, competitive growth PMID:23103169
- ERS1: null, homozygous diploid, competitive growth PMID:23103169
- ERV25: null, homozygous diploid, competitive growth PMID:23103169
- ERV46: null, homozygous diploid, competitive growth PMID:23103169
- EST2: null, homozygous diploid, competitive growth PMID:23103169
- EST3: null, homozygous diploid, competitive growth PMID:23103169
- EXG2: null, homozygous diploid, competitive growth PMID:23103169
- EXP1: null, homozygous diploid, competitive growth PMID:23103169
- FAA3: null, homozygous diploid, competitive growth PMID:23103169
- FAA4 (long-chain fatty acid-CoA ligase FAA4): null, homozygous diploid, competitive growth PMID:23103169
- FBP26: null, homozygous diploid, competitive growth PMID:23103169
- FEN2: null, homozygous diploid, competitive growth PMID:23103169
- FIG4: null, homozygous diploid, competitive growth PMID:23103169
- FIS1: null, homozygous diploid, competitive growth PMID:23103169
- FIT1: null, homozygous diploid, competitive growth PMID:23103169
- FLC1: null, homozygous diploid, competitive growth PMID:23103169
- FMP33 (Fmp33p): null, homozygous diploid, competitive growth PMID:23103169
- FMP42 (Fmp42p): null, homozygous diploid, competitive growth PMID:23103169
- FMP48: null, homozygous diploid, competitive growth PMID:23103169
- FPR1 (peptidylprolyl isomerase FPR1): null, homozygous diploid, competitive growth PMID:23103169
- FTH1: null, homozygous diploid, competitive growth PMID:23103169
- FUN26 (nucleoside transmembrane transporter FUN26): null, homozygous diploid, competitive growth PMID:23103169
- FUS1: null, homozygous diploid, competitive growth PMID:23103169
- GAG1: null, homozygous diploid, competitive growth PMID:23103169
- GAT2: null, homozygous diploid, competitive growth PMID:23103169
- GAT3: null, homozygous diploid, competitive growth PMID:23103169
- GDA1: null, homozygous diploid, competitive growth PMID:23103169
- GET3: null, homozygous diploid, competitive growth PMID:23103169
- GFD2: null, homozygous diploid, competitive growth PMID:23103169
- GID10: null, homozygous diploid, competitive growth PMID:23103169
- GIS1: null, homozygous diploid, competitive growth PMID:23103169
- GLD1: null, homozygous diploid, competitive growth PMID:23103169
- GLN3: null, homozygous diploid, competitive growth PMID:23103169
- GLT1: null, homozygous diploid, competitive growth PMID:23103169
- GND1: null, homozygous diploid, competitive growth PMID:23103169
- GNP1: null, homozygous diploid, competitive growth PMID:23103169
- GPB1: null, homozygous diploid, competitive growth PMID:23103169
- GPB2: null, homozygous diploid, competitive growth PMID:23103169
- GPM2: null, homozygous diploid, competitive growth PMID:23103169
- GPP1: null, homozygous diploid, competitive growth PMID:23103169
- GPP2: null, homozygous diploid, competitive growth PMID:23103169
- GRX4: null, homozygous diploid, competitive growth PMID:23103169
- GRX6: null, homozygous diploid, competitive growth PMID:23103169
- GSF2: null, homozygous diploid, competitive growth PMID:23103169
- GUP2: null, homozygous diploid, competitive growth PMID:23103169
- HAL5: null, homozygous diploid, competitive growth PMID:23103169
- HEK2: null, homozygous diploid, competitive growth PMID:23103169
- HGH1: null, homozygous diploid, competitive growth PMID:23103169
- HHO1: null, homozygous diploid, competitive growth PMID:23103169
- HHY1: null, homozygous diploid, competitive growth PMID:23103169
- HIM1: null, homozygous diploid, competitive growth PMID:23103169
- HIS1: null, homozygous diploid, competitive growth PMID:23103169
- HIS5 (histidinol-phosphate transaminase): null, homozygous diploid, competitive growth PMID:23103169
- HIS6: null, homozygous diploid, competitive growth PMID:23103169
- HKR1 (Hkr1p): null, homozygous diploid, competitive growth PMID:23103169
- HLJ1: null, homozygous diploid, competitive growth PMID:23103169
- HLR1: null, homozygous diploid, competitive growth PMID:23103169
- HMG2: null, homozygous diploid, competitive growth PMID:23103169
- HOG1: null, homozygous diploid, competitive growth PMID:23103169
- HOS2: null, homozygous diploid, competitive growth PMID:23103169
- HOS4: null, homozygous diploid, competitive growth PMID:23103169
- HPM1: null, homozygous diploid, competitive growth PMID:23103169
- HRD3: null, homozygous diploid, competitive growth PMID:23103169
- HSL1: null, homozygous diploid, competitive growth PMID:23103169
- HSP150: null, homozygous diploid, competitive growth PMID:23103169
- HST1: null, homozygous diploid, competitive growth PMID:23103169
- HTB2: null, homozygous diploid, competitive growth PMID:23103169
- IDS2: null, homozygous diploid, competitive growth PMID:23103169
- IGO1: null, homozygous diploid, competitive growth PMID:23103169
- IGO2: null, homozygous diploid, competitive growth PMID:23103169
- IKS1: null, homozygous diploid, competitive growth PMID:23103169
- ILV6: null, homozygous diploid, competitive growth PMID:23103169
- IMO32: null, homozygous diploid, competitive growth PMID:23103169
- INO1: null, homozygous diploid, competitive growth PMID:23103169
- INP2: null, homozygous diploid, competitive growth PMID:23103169
- INP52: null, homozygous diploid, competitive growth PMID:23103169
- IPK1: null, homozygous diploid, competitive growth PMID:23103169
- IRC10: null, homozygous diploid, competitive growth PMID:23103169
- IRC23: null, homozygous diploid, competitive growth PMID:23103169
- IST1: null, homozygous diploid, competitive growth PMID:23103169
- ISU1: null, homozygous diploid, competitive growth PMID:23103169
- IXR1: null, homozygous diploid, competitive growth PMID:23103169
- JJJ2 (Jjj2p): null, homozygous diploid, competitive growth PMID:23103169
- KAP123: null, homozygous diploid, competitive growth PMID:23103169
- KCH1: null, homozygous diploid, competitive growth PMID:23103169
- KIP1: null, homozygous diploid, competitive growth PMID:23103169
- KIP2: null, homozygous diploid, competitive growth PMID:23103169
- KRE2: null, homozygous diploid, competitive growth PMID:23103169
- KTR2: null, homozygous diploid, competitive growth PMID:23103169
- KTR4: null, homozygous diploid, competitive growth PMID:23103169
- LAG2: null, homozygous diploid, competitive growth PMID:23103169
- LCB3: null, homozygous diploid, competitive growth PMID:23103169
- LCL1: null, homozygous diploid, competitive growth PMID:23103169
- LCL2: null, homozygous diploid, competitive growth PMID:23103169
- LDB17: null, homozygous diploid, competitive growth PMID:23103169
- LDO16: null, homozygous diploid, competitive growth PMID:23103169
- LHP1: null, homozygous diploid, competitive growth PMID:23103169
- LRE1: null, homozygous diploid, competitive growth PMID:23103169
- LSC2: null, homozygous diploid, competitive growth PMID:23103169
- LSM12: null, homozygous diploid, competitive growth PMID:23103169
- LYS21: null, homozygous diploid, competitive growth PMID:23103169
- MAK32: null, homozygous diploid, competitive growth PMID:23103169
- MAL12: null, homozygous diploid, competitive growth PMID:23103169
- MAL33: null, homozygous diploid, competitive growth PMID:23103169
- MAM1: null, homozygous diploid, competitive growth PMID:23103169
- MBB1: null, homozygous diploid, competitive growth PMID:23103169
- MCK1: null, homozygous diploid, competitive growth PMID:23103169
- MCO32: null, homozygous diploid, competitive growth PMID:23103169
- MDM36: null, homozygous diploid, competitive growth PMID:23103169
- MEC3: null, homozygous diploid, competitive growth PMID:23103169
- MEI5: null, homozygous diploid, competitive growth PMID:23103169
- MET10: null, homozygous diploid, competitive growth PMID:23103169
- MET3: null, homozygous diploid, competitive growth PMID:23103169
- MET32: null, homozygous diploid, competitive growth PMID:23103169
- MIG1: null, homozygous diploid, competitive growth PMID:23103169
- MIH1: null, homozygous diploid, competitive growth PMID:23103169
- MIY3: null, homozygous diploid, competitive growth PMID:23103169
- MLP1: null, homozygous diploid, competitive growth PMID:23103169
- MMS2: null, homozygous diploid, competitive growth PMID:23103169
- MMS4: null, homozygous diploid, competitive growth PMID:23103169
- MNL1: null, homozygous diploid, competitive growth PMID:23103169
- MNN14 (Mnn14p): null, homozygous diploid, competitive growth PMID:23103169
- MNN5: null, homozygous diploid, competitive growth PMID:23103169
- MNR2: null, homozygous diploid, competitive growth PMID:23103169
- MOH1: null, homozygous diploid, competitive growth PMID:23103169
- MPC1: null, homozygous diploid, competitive growth PMID:23103169
- MPD2: null, homozygous diploid, competitive growth PMID:23103169
- MPF1: null, homozygous diploid, competitive growth PMID:23103169
- MPO1: null, homozygous diploid, competitive growth PMID:23103169
- MRC1: null, homozygous diploid, competitive growth PMID:23103169
- MRH1 (Mrh1p): null, homozygous diploid, competitive growth PMID:23103169
- MRK1: null, homozygous diploid, competitive growth PMID:23103169
- MRS3 (Fe(2+) transporter): null, homozygous diploid, competitive growth PMID:23103169
- MRS4: null, homozygous diploid, competitive growth PMID:23103169
- MRX11 (Mrx11p): null, homozygous diploid, competitive growth PMID:23103169
- MRX12: null, homozygous diploid, competitive growth PMID:23103169
- MRX15: null, homozygous diploid, competitive growth PMID:23103169
- MRX7: null, homozygous diploid, competitive growth PMID:23103169
- MRX9: null, homozygous diploid, competitive growth PMID:23103169
- MSB2: null, homozygous diploid, competitive growth PMID:23103169
- MSC1: null, homozygous diploid, competitive growth PMID:23103169
- MSC2: null, homozygous diploid, competitive growth PMID:23103169
- MSN2 (stress-responsive transcriptional activator MSN2): null, homozygous diploid, competitive growth PMID:23103169
- MSP1: null, homozygous diploid, competitive growth PMID:23103169
- MST27: null, homozygous diploid, competitive growth PMID:23103169
- MTC1: null, homozygous diploid, competitive growth PMID:23103169
- MTL1: null, homozygous diploid, competitive growth PMID:23103169
- MUK1: null, homozygous diploid, competitive growth PMID:23103169
- MUM2: null, homozygous diploid, competitive growth PMID:23103169
- MUP1: null, homozygous diploid, competitive growth PMID:23103169
- MXR2: null, homozygous diploid, competitive growth PMID:23103169
- NAS2: null, homozygous diploid, competitive growth PMID:23103169
- NAS6: null, homozygous diploid, competitive growth PMID:23103169
- NCA2: null, homozygous diploid, competitive growth PMID:23103169
- NCL1: null, homozygous diploid, competitive growth PMID:23103169
- NDE2: null, homozygous diploid, competitive growth PMID:23103169
- NFI1: null, homozygous diploid, competitive growth PMID:23103169
- NGL3: null, homozygous diploid, competitive growth PMID:23103169
- NHA1: null, homozygous diploid, competitive growth PMID:23103169
- NHP10: null, homozygous diploid, competitive growth PMID:23103169
- NIT3: null, homozygous diploid, competitive growth PMID:23103169
- NMA111: null, homozygous diploid, competitive growth PMID:23103169
- NNT1: null, homozygous diploid, competitive growth PMID:23103169
- NOP13: null, homozygous diploid, competitive growth PMID:23103169
- NPR1: null, homozygous diploid, competitive growth PMID:23103169
- NQM1: null, homozygous diploid, competitive growth PMID:23103169
- NRM1: null, homozygous diploid, competitive growth PMID:23103169
- NUP2: null, homozygous diploid, competitive growth PMID:23103169
- NUR1: null, homozygous diploid, competitive growth PMID:23103169
- NUT1: null, homozygous diploid, competitive growth PMID:23103169
- OCA1: null, homozygous diploid, competitive growth PMID:23103169
- OPT1 (oligopeptide transporter OPT1): null, homozygous diploid, competitive growth PMID:23103169
- ORA1: null, homozygous diploid, competitive growth PMID:23103169
- ORM1: null, homozygous diploid, competitive growth PMID:23103169
- ORT1: null, homozygous diploid, competitive growth PMID:23103169
- OSH2: null, homozygous diploid, competitive growth PMID:23103169
- OST5: null, homozygous diploid, competitive growth PMID:23103169
- PAA1: null, homozygous diploid, competitive growth PMID:23103169
- PBS2: null, homozygous diploid, competitive growth PMID:23103169
- PCA1: null, homozygous diploid, competitive growth PMID:23103169
- PCL7: null, homozygous diploid, competitive growth PMID:23103169
- PCL9: null, homozygous diploid, competitive growth PMID:23103169
- PCT1: null, homozygous diploid, competitive growth PMID:23103169
- PDC6: null, homozygous diploid, competitive growth PMID:23103169
- PDE2: null, homozygous diploid, competitive growth PMID:23103169
- PDR17: null, homozygous diploid, competitive growth PMID:23103169
- PER33 (Per33p): null, homozygous diploid, competitive growth PMID:23103169
- PEX10: null, homozygous diploid, competitive growth PMID:23103169
- PEX2: null, homozygous diploid, competitive growth PMID:23103169
- PEX29: null, homozygous diploid, competitive growth PMID:23103169
- PEX8: null, homozygous diploid, competitive growth PMID:23103169
- PFA3 (palmitoyltransferase PFA3): null, homozygous diploid, competitive growth PMID:23103169
- PFD1: null, homozygous diploid, competitive growth PMID:23103169
- PFK26: null, homozygous diploid, competitive growth PMID:23103169
- PGC1: null, homozygous diploid, competitive growth PMID:23103169
- PGM1: null, homozygous diploid, competitive growth PMID:23103169
- PHB1 (prohibitin subunit PHB1): null, homozygous diploid, competitive growth PMID:23103169
- PHO81: null, homozygous diploid, competitive growth PMID:23103169
